GO term: regulation of dense core granule exocytosis
Species: Xenopus tropicalis
Database: Gene Ontology annotations
Description: Any process that modulates the frequency, rate or extent of dense core granule exocytosis.
Identifier: GO:1905413
Synonyms: regulation of dense core vesicle exocytosis
Parent terms: is a regulation of calcium ion-dependent exocytosis
Regulates: regulates dense core granule exocytosis
Aspect: biological process
Evidence codes: IBA biological aspect of ancestor

Genes annotated directly (1):
- baiap3 (BAI1-associated protein 3): involved in, IBA
